Structure: ABprapaa
Species: Caenorhabditis elegans
Database: WormBase anatomy annotations
Description: embryonic cell
Identifier: WBbt:0006163
Parent terms: is a embryonic cell

Genes expressed here (5):
- egl-18 (Putative transcription factor egl-18): WBPaper00004833
- elt-6 (Transcription factor elt-6): WBPaper00004833
- hcp-3 (Histone H3-like centromeric protein hcp-3): uncertain, WBPaper00005281
- hlh-2 (Helix-loop-helix protein hlh-2): WBPaper00002826
- ten-1 (EGF-like domain-containing protein;Teneurin-1;Tox-GHH domain-containing protein): WBPaper00025239

Genes expressed here: WBPaper00040986 (27):
myrf-2, isw-1, ZK185.1, cnd-1, sdc-2, swsn-7, F16B12.6, lin-13, sdz-28, skr-8, egl-27, eor-1, attf-2, B0310.2, hlh-26, tlp-1, sdz-38, tbx-11, lsy-27, nhr-2, irx-1, sup-37, mep-1, aptf-4, T22C8.3,
fkh-4, mml-1
